Set: DNAJA2
Species: Homo sapiens
Database: Harmonizome dataset Pathway Commons Protein-Protein Interactions
Description: DnaJ (Hsp40) homolog, subfamily A, member 2. The protein encoded by this gene belongs to the evolutionarily conserved DNAJ/HSP40 family of proteins, which regulate molecular chaperone activity by stimulating ATPase activity. DNAJ proteins may have up to 3 distinct domains: a conserved 70-amino acid J domain, usually at the N terminus; a glycine/phenylalanine (G/F)-rich region; and a cysteine-rich domain containing 4 motifs resembling a zinc finger domain. The product of this gene works as a cochaperone of Hsp70s in protein folding and mitochondrial protein import in vitro. [provided by RefSeq, Jul 2008] (NCBI Entrez Gene Database, 10294)
Link: http://www.ncbi.nlm.nih.gov/gene/10294
Set type: interacting protein
Association: protein-protein associations from low-throughput or high-throughput protein-protein interaction data
Measurement: association by data aggregation

Genes (1619):
HNRNPDL, MARS1, TBC1D15, RPL27A, NHERF2, GRWD1, MED16, ADRM1, DDX20, HSPA8, MAP7D2, SRP9, DYNC1LI1, ASF1A, RPS14, SHOC2, RFT1, MARCKS, PPIL1, RUVBL2, GIPC1, PSMA4, DDX17, EEF1AKMT3, ARPC4,
BABAM2, USP9X, MKI67, RAB4A, EIF3H, ASH2L, CLGN, SPTA1, FOXK2, PJA1, AGK, GMFB, FANCD2, BCLAF1, TNFAIP2, FLG2, MED24, UBA52, NUP155, TRIP13, LLGL1, PDCD11, SRP72, RANBP1, PLEC,
DES, PABPC1, MYO9B, HYOU1, YAE1, CNOT11, TIMM21, COPA, KIF5A, RPL18, ALB, UBASH3B, RPLP0, RPL14, MED8, PKDREJ, HOXA9, SIRT1, ACTN4, PTOV1, TFCP2, CCNC, DNM2, KRT17, LMAN1,
CTPS1, MED25, SNAP29, CUL4A, OPA1, IGF2BP2, SRSF2, DNAJA4, NUP85, RAD23A, SACK1G, DOK1, TTC4, RAE1, SMC4, SERBP1, ALDH18A1, IPO4, ZMAT5, KARS1, CLPTM1, TRRAP, RAD18, CCT8, GART,
GTF3C3, SF3B5, RPL5, PSMD2, RARS1, EWSR1, RBMX, OTULINL, GALK1, ARPC5, NASP, HSP90B1, AP2A2, PPP1CC, HACL2, ERLIN2, SERPINB8, RAB11A, PSMD13, ZWILCH, GNAS, BDH1, TBL1XR1, PCID2, SRP14,
PLAA, SLC3A2, MAGED1, ALDH1L2, FBXO6, RPSA, KRT6A, GNB4, PSMB1, BAG3, MACC1, SUCLG1, PSTPIP2, PXN, PSIP1, BZW2, SON, AGO4, IER3IP1, CCDC47, ROCK2, NDUFS3, HSP90AB4P, NOMO3, IQGAP1,
MIF, ERBB2, CARS1, RPL15, MYO1E, PNN, SLC39A7, HNRNPF, AKAP8, MED13L, ATP1A4, WDR6, TIAL1, PABPC4, CSE1L, TTC1, ERGIC3, LYPLAL1, S100A14, PIK3R1, STRIP1, GSN, ITGB4, P4HA1, COX6C,
RPL23, DARS1, SQSTM1, KCTD12, PCMT1, CCT3, SURF4, ARL2, MON2, OSGEP, ETV5, ATP6V1A, LGALS3BP, NOMO1, ATP5PB, MYH14, TCP1, HEY1, ATAD3B, HOXB9, FANCI, MGST3, SAMHD1, RCOR2, NOP56,
HEATR1, RPS6KA1, CEBPZ, SPTBN4, DNAJB6, PLS1, AICDA, EFNB1, MMP2, TARBP2, GPAT4, NAP1L1, SNW1, PDCD7, DNAJB1, ATXN10, ATG7, ENGASE, DIMT1, RPL7, DNAJB2, TRA2A, UBE2C, PAICS, WASHC5,
EPHB4, FAM162A, GTSE1, RER1, DNM1, HNRNPK, DSG1, MOB4, UBE3C, AHCY, MLLT11, ATP5MF, DNAJA3, MED17, RPTN, RAC3, GNA12, CFL1, PSMD3, DNAJC11, BACH1, KYAT3, PARD6B, ZMYM2, RPL11,
CCT7, PPP2R2A, NOP58, AMT, SPAG5, VIM, CYB5R3, XPO4, CTPS2, HNRNPH2, MAP1LC3B, GFAP, KRT78, RPS3, DAXX, NCAPG, STK24, SAP30, UTP4, YWHAG, SMU1, SLC16A1, GFPT1, YY1, OLA1,
SARNP, CDC42, IKBKG, EEF1A1P5, PFDN1, FKBP5, GPRASP2, TTF2, NME1, MYBBP1A, AP2M1, ATP2B4, RUNX1, NDUFS2, ITPR3, NIPSNAP1, PCBP2, SPAG17, BET1, TM9SF4, DNTTIP2, DST, TP53, HSPH1, DNAJC7,
HSPB1, MYCBP, RPN1, NLRX1, FLII, STRIP2, KRT16, FUS, IFIH1, IK, CDC23, LSM14A, EEF1A2, THBS1, COL1A1, DHCR24, SNRPF, NUDT1, MYL12A, VDAC2, DDOST, TUBA1A, RPP30, PRPF6, SYNGR1,
SIK3, SFN, YES1, HADHB, SLC1A5, TRIM33, SKI, RNGTT, SLC37A4, IMPDH2, TMOD3, PTBP1, MCM2, SLMAP, PLOD3, OCIAD2, TOE1, PSMD12, KLF5, CAPZB, ATP4A, AASS, EP400, DDX52, ERBIN,
NCLN, GTF3C2, CALM1, GID8, MAPK1, PTPN6, PDXK, TM9SF2, UGDH, ERP44, GTF2I, SHMT1, PDCD6, HSPA4L, PSMB3, RPAP3, SDHA, TMEM161A, MTHFD2, SPECC1L, EXOC5, SRPRB, COX5B, PLK1, ACTA2,
SERPINA12, CSK, PSMC3, CPAP, FKBP8, ATP5PO, PTPN1, COX4I1, GSTM3, EEF2, GTF3C5, MED14, SIN3B, KRT77, CLN6, SEC23B, EEF1A1, AARS1, RPS15A, RAB23, YWHAQ, CCN1, GTF3C6, AP2A1, H2AC4,
HNRNPAB, TIMM13, APMAP, CHD4, GSTP1, CIP2A, TUBB2B, MDN1, MRPS34, BAX, EIF3E, H2BC7, UBR5, PSMC5, CDC37, NSDHL, CCT4, ETFA, AP3B1, PPP2CA, CAP1, C1orf116, ANAPC1, MYO6, AIMP1,
C10orf90, RBM34, PPP6R1, EIF4A3, MSANTD4, PFKP, PDCD6IP, COL4A5, PTGES3, CLPB, XPO1, NSF, TPP1, LMO7, MCM7, RPS9, RABAC1, RPS7, EIF2B4, RAB11FIP5, CELF2, RPN2, SLC25A21, FASN, KRT75,
DYNC1H1, NPM1, ACTBL2, BCR, SPECC1, SCO2, HERC2, COLGALT1, CCDC124, PFN1, RPS27L, SMARCB1, SQOR, DDX39B, SSR1, RPS20, VAV3, CDIPT, MAP7D1, MED29, CHTF18, HARS1, ATP1A1, SEC24C, VDAC1,
DNM3, SNRPE, KLHL12, RAB1A, PFDN6, NUP88, DLST, UBA7, SLIRP, MBD3, KRT71, RAB7A, CBL, DSP, SMC2, SLC2A1, IDH1, MGST1, DAP3, TUBB4A, DCTN2, YTHDF2, PPP3CA, RPL35, ZNF281,
C3, HUWE1, RNH1, IRAK1, ACTN2, KRT14, RRM1, FLYWCH1, RPL6, SNRPD1, ALYREF, NEXN, POLR2B, MCM3, GCFC2, PRDX3, SMARCC1, IDH3A, DDX5, XRN1, ATP5F1D, OSBPL8, SPRTN, PPP1CA, HNRNPH1,
AP2B1, ARL8A, SFPQ, SCFD2, GABRB1, STRN4, PTK2, DDB1, PRMT5, COPB1, ARL8B, IDH2, PSMB4, AMOTL1, CYC1, MED20, PIKFYVE, SNRNP35, CDK19, H1-2, PRDX2, DYNC1LI2, LPCAT1, HNRNPA0, ABCD1,
ALAD, KLF16, KRT1, SLC25A10, ILF2, SUN2, SRP68, WDR48, SEC61B, RPS25, MAX, PRDX1, HTRA1, PSMC6, HSD17B12, NQO2, RPL29, ALDH3A2, UBC, GRK2, HSPA5, PPP5C, EIF3I, ATAD1, AP2S1,
CAND1, TAGLN2, HSP90AA4P, LENG1, ZNF207, FAM27E3, TMEM33, BZW1, TMED2, ATP5PF, KTN1, RBM22, CYB5R4, QPCTL, CFL2, WRNIP1, KRTCAP2, VAT1, GGH, THOC2, IPO7, ATP5F1A, HCLS1, SRSF7, WWP2,
PGAM5, GPI, SAFB, RPL23A, CYP51A1, APEH, S100A16, SOS1, WDR1, PSMD1, PKP2, BAG4, RPS10, TNRC6C, NUP205, SYNCRIP, KCNH2, BCAP31, TRIM29, GNAI2, PRR4, PYCR2, ARHGAP4, EIF2B3, XRCC4,
RPL31, IPO13, SEC23A, DHX8, PSMB5, DNAJB11, H4C6, ATAD2, DDX3Y, ELMO2, MZT2B, WDR33, RPS28, TNPO2, SLC25A4, EIF3D, LRPPRC, EIF3B, RAB14, TUBA1B, COA5, GTF3C1, MPRIP, HMGB1, RPS4X,
ESYT1, SNRPC, RBBP4, NME2, COX17, CDC42EP1, RPS19BP1, STK3, S100A11, MYO3B, NME2P1, TARDBP, ARCN1, MED30, ACIN1, UPF1, CHP1, EIF4G3, HSPA1B, TNPO3, POLR2H, SMN2, MED27, P4HA2, TMED10,
U2SURP, NISCH, SCYL1, LMNA, DAPK3, HSPA6, EPB41L5, VPS35, TPM2, SEC61A1, KRT76, VAPA, HHIP, CHCHD6, PIK3R2, PPP2R5E, CYB5B, LZTR1, UTP6, ADNP, RPS6KA2, COMT, ACOT8, RPLP2, NEFM,
TIMMDC1, STT3A, PSMD11, UTP18, SCAMP3, RACGAP1, DYRK1A, SFXN1, IPO5, CSTA, TERF2, CCT5, RPS11, SLIT2, ECPAS, ATP5PD, TUBB2A, HELLS, STOML2, HSPA4, PNKD, IMMT, ATXN2L, MAN1B1, CDK1,
UBR2, PSMA7, MYCBP2, AUP1, PSMD7, SRP19, IKBIP, ATP1A2, ADK, KRT2, SAP25, LRRC59, MAPKAP1, RHBDD2, KLHDC2, NUCLEOLIN, ILF3, CCM2L, CARD9, CCT6A, XAB2, MARK2, GTF3C4, MAZ, PTRH2,
CLTA, HSPA2, PEX19, STUB1, GIGYF2, XPNPEP3, IFIT2, CKAP4, SLC25A13, TECR, DAZAP1, TRMT1L, SCFD1, PRPF31, RAB5C, SNRNP200, KPNB1, ATP1A3, SYNE2, NUDT21, CORO7, ATP5MG, NDUFS7, FOXK1, RADX,
DCAF7, RPL30, TNPO1, UBB, SEC16A, CBLB, HNRNPA3, MATR3, YWHAB, VAV2, RANBP9, ESYT2, CTTN, RAB8B, CORO1B, SHC1, CLCC1, TMPO, SMC1A, SH3BP1, SPTBN1, EPHX1, MYO5C, RBMXL2, CACYBP,
STK4, EGFR, VDAC3, SKIL, GNL3L, SLC25A3, PELO, HOXC9, RAD23B, BCAS2, RACK1, PRDX4, NDUFS1, MAD2L1, MYC, AFG3L2, SMAD2, RPL18A, NDUFA8, PFDN2, CAMK2D, ARHGEF2, CEPT1, CCDC59, RPL12,
SYNPO, ATP6V1B2, ATP5F1B, ERRFI1, ABHD12, MYO1A, ATP2B2, MAP1S, TUBB1, GATAD2A, TOR1AIP1, SMAD4, MAGED2, PCYOX1, CAT, EFTUD2, DHRS7, HNF4A, QARS, MED13, CCDC85C, RUVBL1, TSLIG3B, CSNK1D, ABL1,
YBX1, MAEL, PSMD14, LAGE3, PSMD6, EPRS1, MTA1, CHCHD3, FLNB, HADHA, COPS5, VARS1, MAIP1, ATP6V1H, MED23, FAF2, STXBP2, YWHAZ, ATG2B, SCCPDH, SEC24B, HIKESHI, RPS2, FLNA, ARFGEF1,
RAB5B, JAK1, THRAP3, ABLIM3, TPM3, CYFIP2, AP1G1, AKAP8L, ATP2A1, RNPC3, VAC14, RPS10P5, TOMM22, MED26, DHX9, TUBB, PPT1, KRT8, GNB1, SEH1L, ANAPC10, PDHB, RPL26, ARHGEF7, POLD1,
FASTKD4, HSPBP1, FAR1, CLTCL1, GNAL, M6PR, TUBB6, TRAP1, TIMM44, ZC3HAV1, LRCH1, DDX27, LEMD3, ELP1, HNRNPUL1, YKT6, ACSL4, HM13, CDKN2A, KRT18, KHSRP, POLR2E, PTPN12, ACTC1, RANBP2,
PRKCD, SERPINE1, SLC25A1, NCOR1, XPO5, HASPIN, EPPK1, RPL21, NDUFA10, RPL8, RIN1, OGT, C1QBP, FKBP4, ALDH1B1, RPL3, U2AF2, GRB2, CALU, FAM186B, LPCAT2, RBFOX2, TNRC6B, NOS2, TFIP11,
PDHA1, PDCD1, STAG1, AGPAT5, FYCO1, SFXN3, HMMR, RPS12, DICER1, PTK2B, CLASP1, ALDH2, ST13, HSP90AB2P, SERPINH1, TTLL12, SKP1, SSB, NUDC, TIA1, GNB3, COX5A, ENDOG, TRAFD1, DHCR7,
GEMIN4, WDR77, HECW2, BAG5, DUT, TBCD, BAZ1B, SPTAN1, ABCB7, DBT, CAMSAP3, SEC31A, DNAJC9, YBX2, ACTR2, MSH2, CNOT3, GCDH, FKBP14, CLPX, HSP90AA1, HIGD1A, PSMA2, NRDC, FLNC,
RRP12, NEK9, TRIM28, MFN2, ATAD3A, ATP5ME, BCAR3, CPSF7, DDX41, PDRG1, ACTG2, IFIT3, USP7, TMEM160, TRIM21, ELOB, SLC25A24, TUBGCP2, FAM91A1, CAD, MCCC2, AIFM1, PSMA1, SMURF2, EEF1B2,
KLC1, HNRNPCL1, PPP6R3, GNAO1, EIF4G1, HNRNPL, ATP1B3, HECTD1, OGDH, PRKCI, MSH6, FBL, ITGB2, PCBP1, MCM4, ATP2B3, FIS1, KDELR2, RDH13, TXN, DAD1, FDFT1, MED15, YLPM1, GTF2B,
PTBP3, SEPTIN9, ARL1, PHB2, CAV1, LRRC47, PABPC3, MTA2, ZMPSTE24, NOP2, XPO7, SV2A, SPTLC1, RTN4, NF2, CTNND1, IQGAP2, ZNF768, PHIP, MYO1B, B3GNT1, KRT24, MMS19, PDIA6, HDAC1,
EBNA1BP2, NDUFA13, OAT, MYO1C, SRI, RAB2A, TFG, SIKE1, CERS1, CYRIB, TUBG1, HIRA, RCN2, MYO1F, MTCH1, YWHAH, DYNLL2, RPL38, MYL6, CYFIP1, DHX15, KPNA2, AGO1, SLC25A22, NHERF1,
HNRNPR, DNM1L, RPL27, H1-4, RCBTB1, GIGYF1, IKZF1, METTL23, RAN, GARS1, GCN1, DBN1, RNF2, RPS6KA3, SIN3A, RAB1B, CTNNA1, ANXA2, TIMM50, TOP1, COPB2, HDAC11, H3C2, SUGT1, GMPS,
PRPS1, RFC1, PRPF19, UNC45A, PPP2R5C, PPIA, SMARCA5, GBF1, ELOC, MAT2A, COPG1, RPL24, MSH3, STAT3, LMAN2, EMD, ZNG1F, HSPA9, CDK11A, RPL36, ATP5F1C, SRRM2, CNOT12, RPRD1A, MTX1,
TPM1, PML, PHB1, ASPH, LUC7L2, IPO9, PIK3R3, SARS1, UPF2, CTSB, PRKACA, POLDIP2, ERG, SLC7A5, DDX3X, ASS1, TTC27, RPS27, HLA-C, ACSL1, IGF2BP3, ATAD3C, PSMC2, SACK1D, HOXC8,
DNAJB12, LAMP1, PARD6G, YIPF1, STIP1, ELAVL1, SGPL1, GRK3, VBP1, TMEM205, RPS8, GNB2, MTDH, LRCH4, SNRPD2, RAB10, GLO1, STAT2, AHSA1, TTN, RPS23, PDLIM7, SMARCAD1, RPS5, ACLY,
CHCHD4, HNRNPA2B1, PPA2, TRIP11, KDM1A, PGRMC2, DOCK9, DYNC1I2, UQCRC1, THEM6, WDR41, CPT2, DKC1, XRCC5, CFTR, SDF2L1, HSP90AA2P, TUBB3, RCN1, DPM1, ILKAP, RTCB, PFKL, TUBAL3, LCP1,
ACTG1, LONP1, ARPC1A, CAPRIN1, LMBR1, PTGES2, EIF4B, PES1, RFC5, CPSF6, STAT1, LDHB, HSD17B10, BSG, MAP1B, FSCN1, MED12, RPS13, PRKDC, FBXW8, IQSEC1, JUP, ATP2A2, IKBKB, CCT2,
XRCC6, COPG2, TOMM70, RFC2, ACTR1A, RDH11, VPS54, TMED9, KRT13, DDX1, MCM6, FIP1L1, HDAC2, UACA, TMX1, LETM1, RAB6A, RPS16, ARFGEF2, HSPD1, CDCP1, MYO1D, TARS1, VHL, SDF4,
DNAJA1, USP15, ARPC2, RAF1, PKM, AGO3, PPP1R9B, ENO1, UBE2S, ERCC3, ATP2A3, LUZP1, EPAS1, PPP6C, TGM3, HAX1, HNRNPD, FBLN1, ATP5MK, TARS2, CRK, MGME1, BAG6, BIN1, S100A6,
GAPDH, GNAI3, CEP55, SSR4, HSPA1L, IRS4, EIF4A1, MAP1A, SKA3, SAFB2, SUCLA2, NUP93, ACTL6A, SRPRA, SYNJ2BP, RASSF5, SACM1L, GEMIN2, PRKAG1, NUP133, PAWR, CTTNBP2, ABLIM1, KIF5C, FBXW7,
WDR74, SLC25A6, NUP98, UTP14A, CHI3L1, SHMT2, PI4KA, VCP, LLGL2, VAMP3, KBTBD7, NDUFA5, KRT5, DNAJB8, SNHG32, KNDC1, KRT7, LRRFIP2, EIF2S1, TMEM109, SSRP1, ZNF121, BUB3, PPP2R1B, SPTLC2,
AGPS, GOLGA2, GNPAT, SOX2, OPLAH, DLAT, PSMC4, SRSF10, SF3B2, NFKB1, ARPC3, SSBP1, EEF1G, DDX6, NUP153, IPO8, NDUFAF3, GANAB, SLC25A42, ERLIN1, BRMS1, CAPZA1, MICOS13, OBI1, ZFR,
CUL9, HNRNPC, RPS3A, RIF1, PAN2, CLTC, POLE, PCNA, YWHAE, HNRNPM, HJURP, RCC2, POLR2A, SNX3, BCAR1, TUFM, DHRS7B, VAPB, PSMC1, ATP2B1, MED4, PLS3, CANX, SNRPB, IGF2BP1,
DGKA, NUP210, SMAD3, AP1B1, LARS1, KIF5B, SVIL, MYO18A, CPT1A, NCKAP1L, RRAS2, HNRNPH3, TNK2, BAG2, TOPBP1, KPNA4, HSP90AB1, RPLP1, CUL4B, KRT9, ARF4, LRRC8C, OGDHL, XPOT, COXFA4,
PSMA5, RPL4, SMC3, PPP1CB, MSX1, PGRMC1, EPHA2, AMPD1, SLC25A33, NIBAN1, SNX4, TNS2, ATG3, ATL3, PRMT1, MYO9A, PPAN, AGO2, TIMM23, WDR36, CSDE1, TOP2A, CHAF1A, SF3B3, CD59,
ESS2, SLC25A18, PRKAR2A, CSTF1, RBM28, CBR1, EIF4A2, GNA13, SART3, GNAT3, CSTF3, SNRPA, TTI1, RBM10, CTTNBP2NL, TAF15, CDK4, BCL7C, YME1L1, IRS1, CHD8, SAP130, IFIT1, UBA1, PSMA3,
SEC63, PEF1, ZFYVE9, RPL19, NONO, H1-3, PPP1R12A, TCP11L1, RPL13, TUBB4B, ACTN3, GDPD1, RBM14, COPE, H2BC13, PTPN11, CARM1, HBD, ACSL3, IARS1, HSPA7, RAB21, CORO1C, MLF2, SNRPD3,
H2BC9, RFC3, SSR3, ALG1, NDUFAF4, STT3B, SCIN, ANXA6, CDK2, RB1, RAB8A, CUL3, UFL1, GSTM1, DNAJC10, ZNF326, RPL22, PFDN5, ICAM1, ACTR3, TOMM34, EIF4ENIF1, TIMM10, SLC25A11, MYH10,
CNOT10, SLC25A19, RPL17, SRSF1, RPL35A, ATG4B, PLIN3, RPL10, SLC25A5, PDCD10, IDH3B, EEF1D, PSME4, DGAT2L7P, HACD3, RBM12B-AS1, ATR, TUBB8, STRN, RPS6, PARP1, RPS26, TF, SEC22B, GLUD1,
AURKB, RNPEP, CYRIA, CLPP, KRT10, PRKACB, HNRNPA1, NACA, EIF3F, SLC25A12, RPS18, PRC1, TUBA4A, IDH3G, MOGS, SPATA7, FHL2, GFPT2, DOCK8, SF3A1, DPYSL2, STRN3, TUBA1C, PRPF8, IQGAP3,
LANCL1, PAXBP1, MYH9, TAOK2, DYNLL1, RBBP7, TNRC6A, UQCRC2, C1orf35, USP9Y, MED9, HAT1, HEATR3, H1-10, DARS2, DDX4, PRKCZ, FLYWCH2, PHGDH, ACTN1, MRPS22, PSPC1, H2AC19, PPP2CB, LIMA1,
NCSTN, RBM39, RAI14, FLG, NUP50, CAPN2, TFRC, YBX3, FGFR1OP2, ACTB, DLD, PSMD4, CUL2, LSM2, PPP2R1A, PTS, HNRNPU, PTPN14, PLOD1
